Set: mRNA export from nucleus (GO:0006406)
Species: Danio rerio
Database: FishEnrichr library GO Biological Process GeneRIF Predicted zscore
Set type: genes predicted for the term from their co-expression with genes already linked to it

Genes (118):
slc43a1a, kri1, vox, wnt8a, lft1, cfdp1, desi2, ryk, dkc1, rap1aa, hspb7, elavl1a, sae1, nanog, wdr18, sox19a, gar1, nipblb, gsc, nolc1, ruvbl1, polr1d, rac1a, ccnd1, hspb1,
nppa, pip5k1aa, tbx16, rarab, fbl, epb41l5, cdt1, sp5l, hcfc1a, ddx27, dtl, tp53, utp25, her5, fgf3, chrd, cenpw, ddx39ab, ruvbl2, aurka, hes6, gspt1l, tpm4a, bmp2b, cnot8,
sox3, tnnt2a, gdf3, lbr, asb11, stm, sall4, akap12b, ccne1, pou5f3, snw1, tdgf1, eif4ebp3l, tor1, pcna, metap2b, ctnnb2, ftr82, plrg1, nucleolin, ctcf, apela, foxh1, tbx20, ctnna1,
actn2b, foxi1, chd7, cdx4, ncaph, gata6, smad5, efnb2b, leo1, unga, dpy30, dvl2, slc16a1b, snai1a, esco2, hes3, itga5, avd, ezh2, tbxta, racgap1, wnt11, dhx16, uhrf1, ror2,
snu13b, smarca4a, ddx46, ssrp1a, foxa3, larp7, lft2, etv4, sox32, her1, nop10, vrtn, hdac1, ncapd2, dhfr, vangl2, cdc25b, her7
